Organism: Homo sapiens
Source: Enrichr library GeDiPNet 2023
Set type: genes associated with a disease
Resource: http://gedipnet.bicnirrh.res.in/

Genes (43):
HLA-DRB1, ALX3, BRAF, AKT1, CISD2, LHX4, POMC, PRPS1, SOX2, HLA-DPA1, GPR161, FGFR1, BTNL2, ALMS1, SIX3, MATN4, CTLA4, SHH, ROBO1, AVPR2, RALGAPB, AVP, HLA-DPB1, SOX3, ARNT2,
WFS1, OTX2, CDON, OCRL, SLC52A2, SLC52A3, GLA, WDR11, PROKR2, PTEN, PRTN3, TP63, MAGEL2, HESX1, PRKCA, CTNNB1, PTPN22, AQP2

Set: Diabetes Insipidus
